GO0042355 l fucose catabolic process
Homo sapiens, miEAA, miRWalk GO mature

microRNAs (8):
hsa-let-7c-5p hsa-miR-10b-5p hsa-miR-1180-3p hsa-miR-132-3p hsa-miR-199a-3p hsa-miR-26b-5p hsa-miR-335-5p hsa-miR-34a-5p
